Organism: Homo sapiens
Source: Human Phenotype Ontology gene annotations

Genes with this phenotype in their diseases (1):
- LAMB2 (laminin subunit beta 2): Pierson syndrome (OMIM:609049)

Phenotype: Posterior lenticonus
A conical projection of the posterior surface of the lens, occurring as a developmental anomaly.
Identifier: HP:0011502
Parent terms: is a Lenticonus
